cytoskeletal protein-membrane anchor activity
Caenorhabditis elegans, Gene Ontology annotations

The binding activity of a molecule that brings together a cytoskeletal protein or protein complex and a plasma membrane lipid or membrane-associated protein, in order to maintain the localization of the cytoskeleton at a specific cortical membrane location.

Identifier: GO:0106006
Synonyms: cytoskeletal protein to membrane recruiting activity
Parent terms: is a cytoskeletal adaptor activity; is a protein-membrane adaptor activity
Aspect: molecular function
Evidence codes: IBA biological aspect of ancestor

Genes annotated directly (2):
- hipr-1 (Huntington interacting protein related 1): enables, IBA
- tag-138 (ENTH domain-containing protein): enables, IBA

Genes annotated directly: contributes to, IBA (6):
arp-1, dnc-2, F01G10.5, F42C5.9, H05L14.3, lin-5
